Plasmalogen Synthesis
Rattus norvegicus, PathWhiz, Enrichment Map gene sets

Identifier: PW000170
Note: members projected from human orthologs

Genes (4):
Agpat1, Cept1, Gnpat, Plpp1
